Organism: Rattus norvegicus
Source: Gene Ontology annotations
Aspect: molecular function
Evidence codes: IEA electronic annotation; ISO sequence orthology

Genes annotated directly (1):
- Hykk: enables, IEA; ISO

GO term: hydroxylysine kinase activity
Catalysis of the reaction: erythro-5-hydroxy-L-lysine + GTP = 5-phosphonooxy-L-lysine + GDP + 2 H+.
Identifier: GO:0047992
Parent terms: is a phosphotransferase activity, alcohol group as acceptor; is a amino acid kinase activity
